Organism: Homo sapiens
Source: Enrichr library Cancer Cell Line Encyclopedia
Set type: genes highly expressed in a cancer cell line relative to other lines
Resource: https://portals.broadinstitute.org/ccle/home

Genes (315):
ABHD13, ADA2, ADAMDEC1, ADGRA2, ADGRE3, ADPGK, AGO4, AGT, AIF1, ALOX5AP, ANKRD35, AOAH, APOBR, ARHGAP4, ARL11, ARMH1, ATF6B, ATG16L2, ATP11A, ATP8B4, ATXN7L1, AZU1, B3GNT8, BIN2, BPI,
BRCA2, BST1, C11orf21, C1orf162, C5AR1, CACNA2D3, CACNA2D4, CALHM6, CAMP, CARD9, CCDC70, CCDC88B, CCR1, CCR2, CD101, CD180, CD244, CD300A, CD300LF, CD33, CD4, CD48, CD84, CD93, CDC14A,
CEACAM4, CEBPA, CEBPE, CELA1, CFD, CFP, CHI3L1, CHST13, CIDEB, CLCN7, CLEC12A, CLEC12B, CLEC4A, CLEC4D, CLEC4G, CLEC5A, CLTCL1, COL23A1, COLQ, COMMD6, CORO7, CPAP, CPNE9, CR1, CSF2RA,
CSF3R, CSGALNACT2, CSN1S1, CTSG, CUL3, CX3CR1, CXCR2, CYBB, CYSLTR1, CYTH4, DCANP1, DEFA4, DOK2, DPEP2, EEF1A1, ELANE, EMB, F13A1, FAM13A-AS1, FAM209A, FAS-AS1, FCAR, FCER1G, FCER2, FCN1,
FGR, FKSG29, FLJ41484, FLRT1, FLT3, FRY, FRY-AS1, FYB1, GAPT, GFI1, GGTA1P, GIMAP1, GNMT, GPR132, GPR18, GPR183, GSG1, HADHA, HAL, HERC3, HIPK1, HP, IL17RA, IL31RA, IL6R,
IPCEF1, IPO11, IRF8, ITGAL, ITGB2, KCNA3, KCNE1, KCNN2, KIAA0930, KLRA1P, LAIR1, LAMP5, LAT2, LCP2, LGALS12, LILRA2, LILRB2, LINC00852, LINC00921, LOC100129858, LOC100130691, LOC100505483, LOC100505746, LOC100506046, LOC100506115,
LOC100506559, LOC100506606, LOC100506776, LOC100506882, LOC100506972, LOC100507311, LOC100507322, LOC100507525, LOC100507557, LOC100507642, LOC283663, LOC401320, LOC729296, LPAR4, LPO, LRCH4, LRPAP1, LRRC25, LRRC70, LST1, LTB4R, LTC4S, LY86, LYL1, LYST,
LYZ, MAEL, MAPK14, MCEMP1, METTL9, MIR646HG, MLC1, MMP25, MNDA, MPO, MS4A3, MTMR6, MYBPH, MYO1F, MYO1G, N4BP2L1, N4BP2L2, N4BP2L2-IT2, NAA38, NCF4, NFAM1, NFE2, NKG7, NLRC4, NLRP12,
NLRP3, NME8, NOD1, NOD2, NTSR1, NXF3, OLA1, OLIG1, ORM1, ORM2, OSCAR, OTULINL, P2RX1, P2RY13, P2RY8, PADI4, PARVG, PCNX1, PECAM1, PHACTR3, PIK3R5, PILRA, PIWIL4, PLCB2, PLEK,
PNPLA1, POLR2J4, PRAM1, PRKCB, PRTN3, PSMA5, PSTPIP1, PTAFR, PTGER2, PWRN2, RAB37, RAB3D, RALGAPA2, RASGRP4, RETN, RGL4, RGS18, RNASE2, RNASE2CP, RNASE3, RNASE6, RNF166, RPA4, S100A12, SEC63,
SERPINB10, SERPINB8, SERPINI2, SH3BP2, SIGLEC17P, SIGLEC5, SIGLEC7, SIRPB1, SIRPB2, SLA, SLC15A2, SLC22A16, SLC26A8, SLC28A3, SLC39A3, SNAI3, SNX20, SPEF2, SPI1, SPN, SPNS3, SRSF6, ST3GAL3, STAR, STX11,
SUCNR1, TAB1, TAS2R10, TAS2R8, TBXAS1, TCAM1P, TESMIN, TFAP2E, TFEC, TGM5, THBS4, TIPE2, TLR4, TLR8, TMEM105, TMEM170B, TMEM71, TMOD4, TNFSF13B, TPP2, TRAF3IP3, TSPAN32, TTTY14, TUBGCP3, TYROBP,
UBAC2, UTS2, VAPA, VENTX, VIT, VPS36, VSIG4, VSIR, WAS, WDR17, WDR49, ZEB2, ZNF333, ZNF438, ZXDC

Gene set: PL21 HAEMATOPOIETIC AND LYMPHOID TISSUE
